fucosidosis
Homo sapiens, DISEASES (Jensen lab), knowledge channel; confidence from 1 to 5

An autosomal recessive lysosomal storage disease caused by a deficiency of ALPHA-L-FUCOSIDASE activity resulting in an accumulation of fucose containing SPHINGOLIPIDS; GLYCOPROTEINS, and mucopolysaccharides (GLYCOSAMINOGLYCANS) in lysosomes. The infantile form (type I) features psychomotor deterioration, MUSCLE SPASTICITY, coarse facial features, growth retardation, skeletal abnormalities, visceromegaly, SEIZURES, recurrent infections, and MACROGLOSSIA, with death occurring in the first decade of life. Juvenile fucosidosis (type II) is the more common variant and features a slowly progressive decline in neurologic function and angiokeratoma corporis diffusum. Type II survival may be through the fourth decade of life. (From Menkes, Textbook of Child Neurology, 5th ed, p87; Am J Med Genet 1991 Jan;38(1):111-31)

Identifier: DOID:14500
Synonyms: A-fucosidase deficiency; alpha-fucosidase deficiency; alpha Fucosidase Deficiency Disease; alpha-Fucosidase Deficiency Diseases; alpha-L-Fucosidase Deficiency; alpha L Fucosidase Deficiency Disease
Parent terms: is a carbohydrate metabolic disorder; is a Lysosomal Storage Diseases, Nervous System

Genes annotated directly (1):
- FUCA1 (alpha-L-fucosidase 1): confidence 5, MedlinePlus
